Organism: Bos taurus
Source: Gene Ontology annotations
Aspect: molecular function
Evidence codes: IBA biological aspect of ancestor; IEA electronic annotation; ISS sequence or structural similarity

Genes annotated directly (2):
- ITPA (inosine triphosphatase): enables, IBA; IEA
- NUDT16 (nudix hydrolase 16): enables, ISS

GO term: dITP diphosphatase activity
Catalysis of the reaction: dITP + H2O = dIMP + H+ + diphosphate.
Identifier: GO:0035870
Synonyms: 2'-deoxyinosine-5'-triphosphate pyrophosphohydrolase activity; deoxyinosine triphosphate pyrophosphatase activity; dITP pyrophosphatase activity
Parent terms: is a nucleoside triphosphate diphosphatase activity
